Scytonema hofmannii: curated Gene Ontology annotations
Source: UniProt-GOA
Evidence codes: IPI physical interaction

identical protein binding (molecular function, GO:0042802)
- A0A8J0PCL3 (Transposase): enables, IPI with UniProtKB:A0A8J0PCL3 PMID:34385391
